positive regulation of steroid biosynthetic process
Homo sapiens, Harmonizome dataset GO Biological Process Annotations 2023

Any process that increases the frequency, rate or extent of the chemical reactions and pathways resulting in the formation of steroids, compounds with a 1,2,cyclopentanoperhydrophenanthrene nucleus. (Gene Ontology, GO_0010893)

Link: http://amigo.geneontology.org/amigo/term/GO_0010893
Set type: biological process
Association: gene-biological process associations from curated gene annotations
Measurement: association by literature curation

Genes (8):
IFNG, FSHB, GUCY2C, STARD4, ADM, NR1D1, TNF, CGA
